Structure: female genital disc
Species: Drosophila melanogaster
Database: Alliance of Genome Resources curated wild-type expression
Description: Genital disc that gives rise to the vagina and vaginal plates, uterus, parovaria, spermatheca, seminal recepticle, oviducts, female analia and hindgut. (Cohen, 1993).
Identifier: FBbt:00001787
Parent terms: is a genital disc; part of larval abdominal segment 8
Child terms with annotated genes: male genital primordium (female) (2); anterior-posterior compartment boundary of the female genital disc (1); female genital primordium (female) (2)

Genes expressed here (25):
- esg (escargot): (wandering third instar larval stage, in situ reporter) PMID:11702781
- bab1 (bric a brac 1): (wandering third instar larval stage, in situ reporter) PMID:12324949; (wandering third instar larval stage, immunohistochemistry) PMID:11973274; 1 more
- wg (wingless): (third instar larval stage, in situ reporter) PMID:8798147
- en (engrailed): (third instar larval stage, immunohistochemistry) PMID:8798147
- dpp (decapentaplegic): (third instar larval stage, in situ reporter) PMID:1908769; (third instar larval stage, in situ reporter) PMID:10446270; 2 more
- Decay (Death executioner caspase related to Apopain/Yama): (prepupal stage, immunohistochemistry) PMID:20209437
- dsx (doublesex): (larval stage, in situ reporter) PMID:31612860
- lz (lozenge): (wandering third instar larval stage, immunohistochemistry) PMID:21343364
- caup (caupolican): (wandering third instar larval stage, RNA in situ) PMID:21343364
- Dll (Distal-less): (third instar larval stage, in situ reporter) PMID:10446270
- eyg (eyegone): (wandering third instar larval stage, in situ reporter) PMID:21343364
- ap (apterous): (wandering third instar larval stage, in situ reporter) PMID:21343364
- puc (puckered): (third instar larval stage, in situ reporter) PMID:20209437; (prepupal stage, in situ reporter) PMID:20209437
- Cdk1 (Cyclin-dependent kinase 1): (third instar larval stage, RNA in situ) PMID:12186645
- al (aristaless): (wandering third instar larval stage, immunohistochemistry) PMID:21343364
- rpr (reaper): (third instar larval stage, in situ reporter) PMID:20209437
- bab2 (bric a brac 2): (wandering third instar larval stage, immunohistochemistry) PMID:11973274
- gsb-n (gooseberry-neuro): (third instar larval stage, immunohistochemistry) PMID:8798147
- hh (hedgehog): (third instar larval stage, in situ reporter) PMID:8798147
- toe (twin of eyg): (wandering third instar larval stage, RNA in situ) PMID:21343364
- abd-A (abdominal A): (third instar larval stage, immunohistochemistry) PMID:16319117; (third instar larval stage, immunohistochemistry) PMID:8798147; 1 more
- ci (cubitus interruptus): (third instar larval stage, immunohistochemistry) PMID:8798147
- gsb (gooseberry): (third instar larval stage, immunohistochemistry) PMID:8798147
- cad (caudal): (third instar larval stage, immunohistochemistry) PMID:8798147
- Abd-B (Abdominal B): (third instar larval stage, RNA in situ) PMID:16319117; (third instar larval stage, in situ reporter) PMID:16971094; 1 more

Further genes annotated to more specific terms (1):
- gcm (glial cells missing)
